Oligodendrocytes, Temporal cortex
Homo sapiens, singleCellBase

Subtypes: Oligodendrocyte precursors
Papers: Identification of epilepsy-associated neuronal subtypes and gene expression underlying epileptogenesis
Tissue: Temporal cortex

Markers, PMID 33028830 (3):
CSPG4, VCAN, PDGFRA

Markers, PMID 33028830 (2):
- MAG (myelin associated glycoprotein)
- MOG (myelin oligodendrocyte glycoprotein)
